# PI4KA (phosphatidylinositol 4-kinase alpha)

Organism: Homo sapiens
Source: KEA3, ARCHS4.coexp library
Content: genes co-expressed with the kinase across public RNA-seq samples

Co-expressed genes (300):
NAPB, HIRA, MTURN, APP, NGEF, PPP6R1, ABR, EPB41L1, PHF24, SNRNP70, TMOD2, PIANP, SYP, SLC25A22, SLC8A2, KCNS1, PKD1P1, PTK2B, BRSK2, CA11, SCAMP5, THRA, GRIN1, DNAJC5, CDH22,
GIT1, PRKCZ, KCNH3, CHRM1, PALM, KCNC3, KIFC2, DOCK3, GABRD, SYT7, AGAP2, HRH3, ADCY1, MAPRE3, PRKAR1B, SBF1, SCN2B, SNAP91, PITPNM3, NPTXR, SNCB, KIF5A, IGSF8, KIF1A, CADM3,
LRRC4B, CLSTN1, ATP6V0A1, ATP9A, CAMKK2, FAM219A, MINK1, PPFIA4, SYNGAP1, GNAO1, ATXN2L, NEURL4, DYNLL2, CTIF, SNAP25, TSPOAP1, RBFOX1, BSN, MAPT, MBP, ABCA2, PHYHIP, GABBR1, SGSM2, SYNGR1,
LMTK1, RAB6B, SIRPA, CASKIN1, TOLLIP, PPP1R9B, AK5, FAIM2, RAB3A, NPTX1, PDZD4, PRRC2B, TMEM59L, TPPP, RAPGEF5, GSK3A, MADD, STXBP1, KCNQ2, NRXN2, CRTC1, DLGAP1, CHST1, EVI5L, ATP13A2,
DIRAS2, KCNAB2, RPH3A, TNK2, BCL2L2, DDN, SHANK1, ADGRL1, ITPK1, SV2B, CPLX1, MAP3K10, SMIM10L2A, SLC6A17, SRRM2, YWHAG, RUNDC3A, MTSS2, RNF112, NCDN, TEF, SLC12A5, NDRG2, SPTBN2, HPCA,
PDXP, FBXO41, LRP3, ASPNAT, MAPK8IP2, SPOCK2, RAPGEF4, KIAA0513, DNAJB2, VAMP2, CDK5R2, ANKRD24, LYNX1, PACSIN1, RAP1GAP, B3GAT1, CBX7, DNM1, KCNC1, KBTBD11, PPFIA3, STX1A, STX1B, SV2A, IQSEC1,
KLC2, TAOK2, MAPK11, GRIN2C, NDRG4, DLG4, TOM1L2, ADGRB1, ADAM11, CHD5, ADD1, TNPO2, TMEM151B, DUSP8, BRSK1, TTBK1, ATP1A3, KIF3C, ARHGEF25, REXO1, HPCAL4, PANX2, PRKCB, ZER1, FBXL16,
ZC3H7B, INTS1, IQSEC2, TUBB4A, PRRT1, PRRT2, RIMS3, PKD1, FRMPD4, PIP4K2B, PRKCG, SPTAN1, RAB11FIP4, CEND1, PLEKHM2, CALM3, CLIP3, WDTC1, MAPK8IP3, ARHGEF11, OPCML, UNC5A, ARNT2, MPRIP, CLSTN3,
KIAA1549L, PITPNM1, JPH4, SCAF1, JPH3, HECTD4, APBB1, SLC25A23, LENG8, SNPH, ATXN7L3, PPP2R5B, DMTN, ATP2B2, TMEM151A, SEPTIN5, SULT4A1, HCN2, ARHGEF4, MLLT6, ATP2B3, ATN1, PPP3R1, KCNT1, PIP5K1C,
TLE5, KCNJ9, GNB1, MGAT3, OLFM1, GPR162, ZMIZ2, FAM163B, RASGRF1, FAM131B, MAP1A, BTBD2, FAM168A, APLP1, RIMS4, NXPH3, CAMTA2, UNC13A, PSD, GDI1, CPLX2, MPPED1, EEF1A2, NRGN, NISCH,
NCS1, KNDC1, LRTM2, MAPK8IP1, NSMF, KCTD2, ACAP3, PNCK, DCTN1, PRRC2A, DIRAS1, SHC3, SYN2, LMTK3, CAMK2B, MGAT5B, PDE2A, DNAJC6, CAMKK1, SREBF2, SEPTIN3, SRCIN1, DLGAP3, SYN1, NYAP1,
KCNJ4, PNMA8B, KCNA2, CNTNAP1, ARF3, CAMK2A, STMN3, PSD3, IDS, GAS7, IQSEC3, PPP2R2C, ATP1A1, PPP1R12C, FBXL19, AGAP3, LGI3, ELFN2, SEPTIN8, ADGRB2, MEGF8, DGKZ, SPTBN4, CEP170B, SLC17A7
